# Lung_Chen04_54genes

Organism: Homo sapiens
Source: GeneSigDB
Tissue: Lung
Study organism: Human
Platform: Custom cDNA Array
Source paper: PMID 14722241, Table1a1

Table 1. Curcumin-regulated genes; Curcumin-Inhibited Genes

Genes (43):
AXL YPEL1 ITGA6 GABBR1 IGFBP4 FASTK IGDCC3 ATP1B2 MAPK3 ITGB4 ZNF177 CDK4 VEGFB EIF3H GNA11 RAB3A ERG CHD3 ELOB RIMS2 ZNF222 MMP14 HGSNAT OGDH AKR1B10
ADGRB3 LTBP3 TESK1 PIM3 AR CD81 CR1 MLF2 QARS TOP2A ETV5 PPP1R3A GRK6 HSD17B6 BLTP2 CLIC1 TOP1 POLR2C
